Organism: Drosophila melanogaster
Source: Gene Ontology annotations
Aspect: biological process
Evidence codes: IEA electronic annotation; IMP mutant phenotype

Genes annotated directly (2):
- Npc1a (Niemann-Pick type C-1a): involved in, IMP PMID:16221727
- Arv1 (ACAT-related protein required for viability 1): involved in, IEA

Further genes annotated to more specific terms (27):
CG11162, CG1998, CG3566, CG6870, CG8112, Cyp6t3, dare, dib, ecd, Eo, Hmgcr, Hsl, LBR, Marf, mld, Mvd, Mvk, nvd, phtm, Pmvk, sad, scu, spo, spok, sro,
usp, woc

GO term: sterol metabolic process
The chemical reactions and pathways involving sterols, steroids with one or more hydroxyl groups and a hydrocarbon side-chain in the molecule.
Identifier: GO:0016125
Synonyms: sterol metabolism
Parent terms: is a steroid metabolic process
Child terms with annotated genes: cholesterol metabolic process (7); ecdysone metabolic process (14); sterol biosynthetic process (21)
